hcn3
Homo sapiens, Harmonizome dataset GeneRIF Biological Term Annotations

hyperpolarization activated cyclic nucleotide gated potassium channel 3. This gene encodes a multi-pass membrane protein that functions as a voltage gated cation channel. The encoded protein is a member of a family of closely related cyclic adenosine monophosphate-binding channel proteins. Alternative splicing results in multiple transcript variants. [provided by RefSeq, Aug 2012] (NCBI Entrez Gene Database, 57657)

Set type: biological term
Association: gene-biological term associations from literature-supported statements describing functions of genes
Measurement: association by literature curation

Genes (5):
- HCN1 (hyperpolarization activated cyclic nucleotide gated potassium channel 1)
- HCN2 (hyperpolarization activated cyclic nucleotide gated potassium and sodium channel 2)
- HCN3 (hyperpolarization activated cyclic nucleotide gated potassium channel 3)
- HCN4 (hyperpolarization activated cyclic nucleotide gated potassium channel 4)
- KCTD3 (potassium channel tetramerization domain containing 3)
